Gene set: negative regulation of DNA binding (GO:0043392)
Species: Drosophila melanogaster
Database: FlyEnrichr library GO Biological Process GeneRIF
Set type: genes linked to the term through PubMed papers that mention both

Genes (19):
- alphaTub84B (alpha-Tubulin at 84B)
- apt (apontic)
- BEAF-32 (Boundary element-associated factor of 32kD)
- brk (brinker)
- brm (brahma)
- BRWD3 (BRWD3)
- Clamp (Chromatin-linked adaptor for MSL proteins)
- Hira (hira)
- hpo (hippo)
- larp (La related protein)
- Mad (Mothers against dpp)
- piwi (P-element induced wimpy testis)
- sima (similar)
- Su(H) (Suppressor of Hairless)
- w (white)
- y (yellow)
- yem (yemanuclein)
- zen (zerknullt)
- zld (zelda)
